# 7NI

Organism: Homo sapiens
Source: Harmonizome dataset DGIdb Drug Targets 2026
Set type: drug
Association: protein-drug associations by data aggregation and curation
Measurement: association by data aggregation

Genes (8):
NOS1, RECQL, APEX1, HPGD, POLK, KDM4E, HSD17B10, CYP1A2

Link: https://dgidb.org/results?searchType=drug&searchTerms=7NI
